GO term: methionine synthase activity
Species: Arabidopsis thaliana
Database: Gene Ontology annotations
Description: Catalysis of the reaction: (6S)-5-methyl-5,6,7,8-tetrahydrofolate + L-homocysteine = (6S)-5,6,7,8-tetrahydrofolate + L-methionine.
Identifier: GO:0008705
Synonyms: 5-methyltetrahydrofolate-homocysteine S-methyltransferase activity; cobalamin-dependent methionine synthase activity
Parent terms: is a S-methyltransferase activity
Aspect: molecular function
Evidence codes: IBA biological aspect of ancestor; IDA direct assay; IEA electronic annotation

Genes annotated directly (3):
- MS3 (methionine synthase 3): enables, IDA PMID:15024005; IBA; IEA
- MS2: enables, IDA PMID:15024005; IBA; IEA
- ATMS1 (Cobalamin-independent synthase family protein): enables, IDA PMID:15024005; IDA PMID:31331996; IBA; IEA
